# Decreased Leydig Cell Number MP:0005536

Organism: Mus musculus
Source: Enrichr library MGI Mammalian Phenotype Level 4 2024
Set type: genes associated with a phenotype
Resource: http://www.informatics.jax.org/

Genes (22):
- Acox1 (acyl-Coenzyme A oxidase 1, palmitoyl)
- Ar (androgen receptor)
- Bcs1l (BCS1 homolog, ubiquinol-cytochrome c reductase complex chaperone)
- Bglap (bone gamma carboxyglutamate protein)
- Bmi1 (Bmi1 proto-oncogene, polycomb ring finger)
- Cdk4 (cyclin dependent kinase 4)
- CGB1
- Dhh (desert hedgehog)
- Egr1 (early growth response 1)
- Fam20c (FAM20C, golgi associated secretory pathway kinase)
- Kiss1 (KiSS-1 metastasis-suppressor)
- Kiss1r (KISS1 receptor)
- Lhcgr (luteinizing hormone/choriogonadotropin receptor)
- Nf1 (neurofibromin 1)
- Nhlh2 (nescient helix loop helix 2)
- Plekha1 (pleckstrin homology domain containing A1)
- Prokr2 (prokineticin receptor 2)
- Sgpl1 (sphingosine phosphate lyase 1)
- Sh2b1 (SH2B adaptor protein 1)
- Sirt1 (sirtuin 1)
- Wdr11 (WD repeat domain 11)
- Wwox (WW domain-containing oxidoreductase)
